# NCI-H748

Organism: Homo sapiens
Source: Harmonizome dataset Sanger Dependency Map Cancer Cell Line Proteomics
Set type: cell line
Association: gene-cell line associations by differential expression of genes across cell lines
Measurement: protein expression by mass spectrometry

cell line derived from Small Cell Lung Carcinoma Metastasis (Cell Model Passports, SIDM01117)

Higher abundance (100):
PPP3CA, KDM4A, PPP2R5E, KIF4A, ATAT1, KLC1, COPG2, GSK3A, TUBB2B, PELO, CELF1, ARL3, DPYSL3, KIF2A, STXBP1, PSIP1, SUPT16H, PPIE, PIP4K2C, XRCC1, ZNF428, HSPH1, MESTP4, XTBD1, RRM1,
CTPS1, IRGQ, PABPC4, TBCB, YWHAE, NAPB, TRIT1, LIG1, TMPO, GLCE, SMAD4, MSH6, KLC2, CMBL, LANCL1, DNAJA1, DDX55, PPIH, PABPC3, CAP1, UPF3B, MOB4, TUBAL3, UBQLN2, TRIM28,
ZC3HAV1L, PEX6, UBA2, CCAR2, MSH2, NEDD4L, SETD3, MACF1, CHMP1B, DCLK1, PDS5B, SCG2, USP11, TRIP13, XRN2, SHMT1, NAPA, SMS, SMC2, SHPK, GNL1, DPYSL5, NECAB2, HMGCS1, MYH10,
PPP5C, SSRP1, FOXJ3, UBE2M, SMC3, PAFAH1B1, CDC20, WDR44, FN3KRP, PPP2R1A, MFSD1, HAT1, GDI1, SH3GLB2, PPCS, PRPSAP2, KIF16B, MED8, NUDT21, MAPRE2, SMC1A, TRMT6, SUPT6H, FXR2, NCBP1

Lower abundance (97):
ACOT13, OTUD4, TSC22D4, TDP1, CCNYL1, RPL7L1, CLMN, RCC1, IGF1R, RSL1D1, BAG2, SUPT4H1, BOP1, NDC1, NDUFB7, NOL11, NUDT9, DCAF8, ASAH1, ERGIC2, MRPS21, NAA35, GUF1, HID1, TBC1D24,
MRPL20, ACAT1, TIMM8A, NIFK, BCL2L13, SDC4, PDCD11, ETFB, EFL1, ACAD9, SSR3, RRBP1, TATDN1, ZYX, ANXA2, TOR1AIP1, AATF, DDX31, COL19A1, EEF1D, EMG1, LETM1, NOP16, CASP4, SORL1,
MRPL16, RRS1, LYAR, FBXO22, WDR43, ETFA, STIM2, NDUFB3, TRUB2, TFAP2D, CLCC1, C2CD5, GYS2, TIMM23, NOP2, TMA16, MRPL12, LOC105374691, MRPL40, DDR2, MPHOSPH10, MRPL54, SIL1, FGF11, DTX3L,
ERCC5, SLC30A7, TMEM192, FAM162A, RRP1, TIMM17A, VKORC1, M6PR, KIF7, DPAGT1, AGRN, EXOG, SVIL, POLG, COMT, XYLT2, SSR1, YBX3, UTP20, CCDC71L, RRP8, DCXR

Link: https://cellmodelpassports.sanger.ac.uk/passports/SIDM01117
